# PD128435

Organism: Homo sapiens
Source: Probes & Drugs

Targets (5):
- FLT3 (fms related receptor tyrosine kinase 3): biochemical pActivity 5.07
- HTR2B (5-hydroxytryptamine receptor 2B): biochemical pActivity 6.7
- PRKCA (protein kinase C alpha): biochemical pActivity 9.06
- GSK3B (glycogen synthase kinase 3 beta): biochemical pActivity 5.54
- PRKCQ (protein kinase C theta): biochemical pActivity 8.8
